GO term: cytoskeletal protein-membrane anchor activity
Species: Candida dubliniensis CD36
Database: Gene Ontology annotations
Description: The binding activity of a molecule that brings together a cytoskeletal protein or protein complex and a plasma membrane lipid or membrane-associated protein, in order to maintain the localization of the cytoskeleton at a specific cortical membrane location.
Identifier: GO:0106006
Synonyms: cytoskeletal protein to membrane recruiting activity
Parent terms: is a cytoskeletal adaptor activity; is a protein-membrane adaptor activity
Aspect: molecular function
Evidence codes: IEA electronic annotation

Genes annotated directly (2):
- HOF1 (formin-binding protein): enables, IEA
- BZZ1 (Bzz1p): enables, IEA
